Organism: Saccharomyces cerevisiae
Source: YeastEnrichr library InterPro Domains 2019
Set type: genes whose proteins contain a domain or belong to a family

Genes (10):
- MSC7 (meiotic recombination directing protein)
- PRO2 (glutamate-5-semialdehyde dehydrogenase)
- ALD5 (aldehyde dehydrogenase (NAD(P)(+)) ALD5)
- PUT2 (1-pyrroline-5-carboxylate dehydrogenase)
- ALD6 (aldehyde dehydrogenase (NADP(+)) ALD6)
- ALD3 (aldehyde dehydrogenase (NAD(+)) ALD3)
- UGA2 (succinate-semialdehyde dehydrogenase (NAD(P)(+)))
- HFD1 (hexadecenal dehydrogenase)
- ALD4 (aldehyde dehydrogenase (NADP(+)) ALD4)
- ALD2 (aldehyde dehydrogenase (NAD(+)) ALD2)

Set: Aldehyde dehydrogenase domain
